Organism: Homo sapiens
Source: Enrichr library COMPARTMENTS Curated 2025
Set type: proteins located in a subcellular compartment
Resource: https://compartments.jensenlab.org/Search

Genes (336):
ABCA2, ABCB6, ABCB8, ABCC8, ABCC9, ABCD4, ABCG5, ABCG8, ABHD6, AKAP6, AKAP9, ANO6, ASPH, ATP12A, ATP1A2, ATP1A3, ATP1A4, ATP1B1, ATP1B2, ATP1B3, ATP2A1, ATP2A2, ATP4A, ATP4B, BCS1L,
BEST1, BEST2, CACHD1, CACNA1A, CACNA1B, CACNA1C, CACNA1D, CACNA1E, CACNA1F, CACNA1G, CACNA1H, CACNA1S, CACNA2D1, CACNA2D2, CACNA2D3, CACNA2D4, CACNB1, CACNB2, CACNB3, CACNB4, CACNG1, CACNG2, CACNG3, CACNG4, CACNG5,
CACNG6, CACNG7, CACNG8, CALM1, CALM2, CALM3, CASQ2, CATSPER1, CATSPER2, CATSPER3, CATSPER4, CATSPERB, CATSPERD, CATSPERE, CATSPERG, CATSPERH, CATSPERQ, CATSPERT, CATSPERZ, CCDC51, CCNI, CHRFAM7A, CHRNA1, CHRNA10, CHRNA2,
CHRNA3, CHRNA4, CHRNA5, CHRNA6, CHRNA9, CHRNB1, CHRNB2, CHRNB3, CHRNB4, CHRND, CHRNE, CHRNG, CLCN7, CNGA1, CNGA2, CNGA3, CNGA4, CNGB1, CNGB3, CNIH2, CNIH3, CNTNAP2, DPP10, DPP6, EFCAB9,
ENTHD1, FKBP1B, FXYD1, FXYD2, FXYD4, GABRA1, GABRA2, GABRA3, GABRA4, GABRA5, GABRA6, GABRB1, GABRB2, GABRB3, GABRD, GABRE, GABRG1, GABRG2, GABRG3, GABRP, GABRQ, GABRR1, GABRR2, GABRR3, GLRA1,
GLRA2, GLRA3, GLRB, GPRIN1, GRIA1, GRIA2, GRIA3, GRIA4, GRID2, GRIK1, GRIK3, GRIK4, GRIK5, GRIN2A, GRIN2B, GRIN2C, GRIN2D, GRIN3A, GRIN3B, HCN1, HCN2, HCN3, HCN4, HSPA2, HTR3A,
HTR3B, HTR3C, HTR3D, HTR3E, JAML, KCNA1, KCNA10, KCNA2, KCNA3, KCNA4, KCNA5, KCNA6, KCNA7, KCNAB1, KCNAB2, KCNAB3, KCNB1, KCNB2, KCNC1, KCNC2, KCNC3, KCNC4, KCND1, KCND2, KCND3,
KCNE1, KCNE2, KCNE3, KCNE4, KCNE5, KCNF1, KCNG1, KCNG2, KCNG3, KCNG4, KCNH1, KCNH2, KCNH4, KCNH5, KCNIP1, KCNIP2, KCNIP3, KCNIP4, KCNJ11, KCNJ14, KCNJ16, KCNJ2, KCNJ3, KCNJ4, KCNJ5,
KCNJ6, KCNJ8, KCNK1, KCNK4, KCNK6, KCNMA1, KCNMB1, KCNMB3, KCNMB4, KCNN1, KCNN4, KCNQ1, KCNQ2, KCNQ3, KCNQ4, KCNQ5, KCNS1, KCNS2, KCNS3, KCNV1, KCNV2, LLGL1, LRRC26, LRRC38, LRRC52,
LRRC55, LRRC8A, LRRC8B, LRRC8C, LRRC8D, LRRC8E, MCU, MCUB, MICU1, MICU2, MICU3, NDUFA1, NDUFA10, NDUFA11, NDUFA12, NDUFA13, NDUFA2, NDUFA3, NDUFA5, NDUFA6, NDUFA7, NDUFA8, NDUFA9, NDUFAB1, NDUFB1,
NDUFB10, NDUFB11, NDUFB2, NDUFB3, NDUFB4, NDUFB5, NDUFB6, NDUFB7, NDUFB8, NDUFB9, NDUFC1, NDUFC2, NDUFC2-KCTD14, NDUFS1, NDUFS2, NDUFS3, NDUFS4, NDUFS5, NDUFS6, NDUFS7, NDUFS8, NDUFV1, NDUFV2, NDUFV3, OLFM2,
ORAI1, OSTM1, PDE4B, PDE4D, PKD1, PKD1L1, PKD1L3, PKD2L1, PLN, PRKCA, PRKD2, PTK2B, PTPRA, RYR1, RYR2, RYR3, S100A9, SCN10A, SCN11A, SCN1A, SCN1B, SCN2A, SCN2B, SCN3A, SCN3B,
SCN4A, SCN4B, SCN5A, SCN7A, SCN8A, SCN9A, SCNN1A, SCNN1B, SCNN1D, SCNN1G, SHISA6, SHISA8, SHISA9, SLC9A1, SMDT1, STAC3, STXBP5, TRPC1, TRPC3, TRPC4, TRPC5, TRPC6, TRPC7, TRPM4, UNC80,
UQCR10, UQCRB, UQCRC2, UQCRFS1, UQCRH, UQCRHL, UQCRQ, VWC2, VWC2L, WDR93, ZACN

Set: TRANSMEMBRANE TRANSPORTER COMPLEX
